# rhombomere 7

Organism: Danio rerio
Source: FishEnrichr library Phenotype GeneRIF
Set type: genes linked to the term through PubMed papers that mention both

Genes (16):
- crip2 (cysteine rich protein 2)
- cxcl12a (C-X-C motif chemokine ligand 12a)
- cyp26a1 (cytochrome P450 family 26 subfamily A member 1)
- cyp26c1 (cytochrome P450 family 26 subfamily C member 1)
- efnb2a (ephrin B2a)
- epha4a (eph receptor A4a)
- gas7a (growth arrest specific 7a)
- hoxb4a (homeobox B4a)
- notch1a (notch receptor 1a)
- notch3 (notch receptor 3)
- pbx2 (pre-B-cell leukemia homeobox 2)
- pbx4 (pre-B-cell leukemia transcription factor 4)
- rasgef1ba (RasGEF domain family, member 1Ba)
- tcf7l1b (transcription factor 7 like 1b)
- tshz1 (teashirt zinc finger homeobox 1)
- wnt3a (wingless-type MMTV integration site family, member 3A)
